Organism: Homo sapiens
Source: Enrichr library Tabula Sapiens
Set type: marker genes of a cell type
Resource: https://tabula-sapiens-portal.ds.czbiohub.org/

Genes (101):
- AREG (amphiregulin)
- B2M (beta-2-microglobulin)
- BTG1 (BTG anti-proliferation factor 1)
- CD63 (CD63 molecule)
- CD69 (CD69 molecule)
- CTSG (cathepsin G)
- EEF1A1 (eukaryotic translation elongation factor 1 alpha 1)
- EIF1 (eukaryotic translation initiation factor 1)
- FAU (FAU ubiquitin like and ribosomal protein S30 fusion)
- FOS (Fos proto-oncogene, AP-1 transcription factor subunit)
- FTH1 (ferritin heavy chain 1)
- FTL (ferritin light chain)
- H3-3B (H3.3 histone B)
- IER2 (immediate early response 2)
- JUND (JunD proto-oncogene, AP-1 transcription factor subunit)
- MT-ATP6 (mitochondrially encoded ATP synthase 6)
- MT-CO1 (mitochondrially encoded cytochrome c oxidase I)
- MT-CO2 (mitochondrially encoded cytochrome c oxidase II)
- MT-CO3 (mitochondrially encoded cytochrome c oxidase III)
- MT-CYB (mitochondrially encoded cytochrome b)
- MT-ND1 (mitochondrially encoded NADH dehydrogenase 1)
- MT-ND2 (mitochondrially encoded NADH dehydrogenase 2)
- MT-ND3 (mitochondrially encoded NADH dehydrogenase 3)
- MT-ND4 (mitochondrially encoded NADH dehydrogenase 4)
- MT-ND5 (mitochondrially encoded NADH dehydrogenase 5)
- NACA (nascent polypeptide associated complex subunit alpha)
- PABPC1 (poly(A) binding protein cytoplasmic 1)
- PPP1R15A (protein phosphatase 1 regulatory subunit 15A)
- PTMA (prothymosin alpha)
- RGS1 (regulator of G protein signaling 1)
- RGS2 (regulator of G protein signaling 2)
- RPL10A (ribosomal protein L10a)
- RPL11 (ribosomal protein L11)
- RPL12 (ribosomal protein L12)
- RPL13A (ribosomal protein L13a)
- RPL14 (ribosomal protein L14)
- RPL15 (ribosomal protein L15)
- RPL18 (ribosomal protein L18)
- RPL18A (ribosomal protein L18a)
- RPL19 (ribosomal protein L19)
- RPL21 (ribosomal protein L21)
- RPL22 (ribosomal protein L22)
- RPL23A (ribosomal protein L23a)
- RPL26 (ribosomal protein L26)
- RPL27A (ribosomal protein L27a)
- RPL28 (ribosomal protein L28)
- RPL29 (ribosomal protein L29)
- RPL3 (ribosomal protein L3)
- RPL30 (ribosomal protein L30)
- RPL32 (ribosomal protein L32)
- RPL34 (ribosomal protein L34)
- RPL35A (ribosomal protein L35a)
- RPL36 (ribosomal protein L36)
- RPL36AL (ribosomal protein L36a like)
- RPL37 (ribosomal protein L37)
- RPL37A (ribosomal protein L37a)
- RPL38 (ribosomal protein L38)
- RPL39 (ribosomal protein L39)
- RPL41 (ribosomal protein L41)
- RPL5 (ribosomal protein L5)
- RPL6 (ribosomal protein L6)
- RPL7A (ribosomal protein L7a)
- RPL8 (ribosomal protein L8)
- RPL9 (ribosomal protein L9)
- RPLP1 (ribosomal protein lateral stalk subunit P1)
- RPLP2 (ribosomal protein lateral stalk subunit P2)
- RPS10 (ribosomal protein S10)
- RPS11 (ribosomal protein S11)
- RPS13 (ribosomal protein S13)
- RPS14 (ribosomal protein S14)
- RPS15 (ribosomal protein S15)
- RPS15A (ribosomal protein S15a)
- RPS16 (ribosomal protein S16)
- RPS18 (ribosomal protein S18)
- RPS2 (ribosomal protein S2)
- RPS20 (ribosomal protein S20)
- RPS21 (ribosomal protein S21)
- RPS23 (ribosomal protein S23)
- RPS24 (ribosomal protein S24)
- RPS25 (ribosomal protein S25)
- RPS26 (ribosomal protein S26)
- RPS27 (ribosomal protein S27)
- RPS27A (ribosomal protein S27a)
- RPS28 (ribosomal protein S28)
- RPS29 (ribosomal protein S29)
- RPS3 (ribosomal protein S3)
- RPS3A (ribosomal protein S3A)
- RPS4X (ribosomal protein S4 X-linked)
- RPS6 (ribosomal protein S6)
- RPS7 (ribosomal protein S7)
- RPS8 (ribosomal protein S8)
- S100A4 (S100 calcium binding protein A4)
- S100A6 (S100 calcium binding protein A6)
- SAMSN1 (SAM domain, SH3 domain and nuclear localization signals 1)
- SRGN (serglycin)
- TMSB10 (thymosin beta 10)
- TMSB4X (thymosin beta 4 X-linked)
- TPSAB1 (tryptase alpha/beta 1)
- TPT1 (tumor protein, translationally-controlled 1)
- VIM (vimentin)
- ZFP36 (ZFP36 zinc finger CCCH-type)

Gene set: Pancreas-mast Cell
